Gene list: 5637
Species: Homo sapiens
Database: Enrichr library DepMap WG CRISPR Screens Broad CellLines 2019
Set type: genes whose CRISPR knockout reduces the fitness of a cancer cell line
Resource: https://depmap.org/

Genes (287):
SLC7A1, COA5, SLC39A10, RNH1, MED23, OGFOD1, COG6, MRM2, BRPF1, FBXO11, MED24, LIN54, STN1, STUB1, KCTD10, PCM1, TM9SF2, DYRK1A, VPS36, RNASEH2A, RUNX1, PAGR1, ATPAF2, SLC35A1, H2BC21,
DIAPH3, GABPB1, RPUSD3, SAP130, ADAR, EGFR, OST4, KLF5, TMEM127, TVP23C, KIF20B, CIT, OR4N2, ATP5MG, TXNDC17, CERS2, SMURF2, H2BC3, TIPRL, RELA, WBP4, EPC2, HSPA8, MOK, MEMO1,
NSUN4, FBXW11, FLT3, EAF1, SMARCA4, ANKS6, MRPL46, ANKRD52, GRK2, ARHGAP11B, HNRNPA2B1, MIX23, ELOVL1, SP2, FANCM, MED31, LRCH4, DHX29, ABHD13, PTTG1, EIF3J, C19orf25, MAPK14, MTRFR, BTAF1,
ATP5MC1, PFDN4, COG7, EXOC2, SPICE1, MRPS30, HMCES, BOLA2, GTF3C3, WBP1L, DCPS, TRMT61A, MEX3A, MRPL24, ATP5F1A, KPNA6, RAB35, CDV3, APC, CENPP, SUCLA2, SERF2, ILK, TRPM2, CTAGE9,
RPUSD4, CSPG4, TRIT1, SETD5, RAB10, SLC4A5, VPS45, SYT15, SMARCA5, ITGB1, PEF1, REXO2, RBSN, WDR83, HNRNPA1L2, CCDC144A, ZZZ3, HJV, LIN52, TOX4, TNPO1, PARL, TREML2, YAP1, TMEM208,
WRAP53, FLII, MYL6, CCP110, AP1G2, CEP135, CTDNEP1, OR10C1, ASF1A, MRPL47, UCHL5, RHOF, TMEM82, IRS2, STAMBP, ANKRD11, DARS2, NUFIP1, METTL15, CARS2, MYB, TRMT10C, ERBB2, PPM1J, TFAP4,
CEP97, PPARG, MRPL22, PIK3CA, BRIP1, RAP2A, LEMD3, VPS4A, ADAT3, KIAA1143, H2BC18, TAF4, GPX2, CLCC1, PA2G4, TFDP2, ACD, ELMO2, CA5A, CTC1, SNRPB2, NUP210, OGA, CDH5, RNF25,
SAMD4B, CBFB, CEP152, OXA1L, ABT1, PARN, LIMS1, PIP5K1A, FOSL1, ATP5PO, CTBP2, SPTSSA, EGLN2, TLK2, ZNF629, DNAJC19, COIL, CHTF18, CTU1, OPA1, ATP5PF, PI4KB, IGF1R, THUMPD1, MRPL23,
PAXIP1, NPIPA5, CEP55, CMIP, MEN1, MYO9B, CNEP1R1, CEBPB, RPL35A, RETNLB, CYB5R4, TYRO3, TSC22D2, PTMA, TMEM242, H3-3B, UPF3A, TUBD1, CYFIP1, MTERF4, NFKB2, WDR59, COQ7, EIF5AL1, DNAJA1,
MED25, PDS5A, SSB, PUM1, RBM23, GTF2H2, DDN, CYLD, SLC2A1, MRPL51, AXIN1, DNMT1, ARHGEF7, RFC1, ACTR3, PSME2, FGD5, CCNC, ZBTB7A, CAMLG, DPPA2, CNTROB, PRP4K, ZNF335, EFR3A,
MRM3, RBX1, CLK2, H2AC18, ATMIN, LCMT1, YME1L1, DNAAF5, KIF20A, FURIN, KRTAP15-1, KLF7, IPO5, SCAF4, MRPS28, IRF2BP2, NAGLU, FSAF1, ACSL3, DDX19B, SUDS3, CKS1B, ADNP, SFR1, SHC1,
PALB2, SOX9, ATP5PB, GRHL2, MARK2, GLRX3, CD2BP2, NPIPB5, SLX1A, VPS72, GOLGA8M, DROSHA
